Organism: Macaca mulatta
Source: Gene Ontology annotations
Aspect: biological process
Evidence codes: IBA biological aspect of ancestor; IEA electronic annotation

Genes annotated directly (6):
- B3GAT2 (beta-1,3-glucuronyltransferase 2): involved in, IBA
- B3GAT3 (beta-1,3-glucuronyltransferase 3): involved in, IBA
- CHSY1: involved in, IEA; IBA
- B3GAT1 (beta-1,3-glucuronyltransferase 1): involved in, IBA
- CSGALNACT1: involved in, IEA; IBA
- CSGALNACT2: involved in, IEA; IBA

Genes annotated directly: involved in, IEA (7):
UGDH CHST12 SLC35B2 B3GALT6 XYLT2 CHST11 CHST13

Genes annotated directly: involved in, IBA; IEA (7):
CHST3, PXYLP1, CHSY3, CHPF2, CHST7, XYLT1, CHPF

GO term: chondroitin sulfate proteoglycan biosynthetic process
The chemical reactions and pathways resulting in the formation of chondroitin sulfate proteoglycans, which consist of a core protein linked to a chondroitin sulfate glycosaminoglycan. The chondroitin sulfate chain is composed of the repeating disaccharide unit beta-(1,4)-D-glucuronic acid-beta-(1,3)-N-acetyl-D-galactosamine, the latter of which can be O-sulfated. Chondroitin sulfate chains are covalently linked to serine/threonine residues (O-linked) of the core protein via a tetrasaccharide linker sequence (xylose-galactose-galactose-glucuronate).
Identifier: GO:0050650
Synonyms: chondroitin sulfate proteoglycan anabolism; chondroitin sulfate proteoglycan biosynthesis; chondroitin sulfate proteoglycan formation; chondroitin sulfate proteoglycan synthesis; chondroitin sulphate proteoglycan biosynthesis; chondroitin sulphate proteoglycan biosynthetic process
Parent terms: is a proteoglycan biosynthetic process; is a chondroitin sulfate proteoglycan metabolic process; is a protein O-linked glycosylation via xylose
